Organism: Mus musculus
Source: miEAA, GO Annotations indirect mature

microRNAs (42):
mmu-miR-1187, mmu-miR-1198-5p, mmu-miR-129-1-3p, mmu-miR-129-2-3p, mmu-miR-133a-3p, mmu-miR-181b-5p, mmu-miR-1896, mmu-miR-1b-5p, mmu-miR-223-3p, mmu-miR-23a-5p, mmu-miR-24-3p, mmu-miR-297a-5p, mmu-miR-297b-3p, mmu-miR-297b-5p, mmu-miR-297c-5p, mmu-miR-3095-5p, mmu-miR-3471, mmu-miR-381-3p, mmu-miR-425-5p, mmu-miR-434-3p, mmu-miR-466a-3p, mmu-miR-466a-5p, mmu-miR-466b-3p, mmu-miR-466c-3p, mmu-miR-466d-3p,
mmu-miR-466d-5p, mmu-miR-466e-3p, mmu-miR-466e-5p, mmu-miR-466i-5p, mmu-miR-466k, mmu-miR-466l-5p, mmu-miR-466m-3p, mmu-miR-466o-3p, mmu-miR-466p-3p, mmu-miR-466p-5p, mmu-miR-467g, mmu-miR-503-5p, mmu-miR-511-3p, mmu-miR-5119, mmu-miR-539-3p, mmu-miR-706, mmu-miR-7b-5p

microRNA set: caspase complex (GO:0008303)
